absent skin pigmentation
Mus musculus, Mouse Genome Informatics, Mammalian Phenotype annotations of single-gene genotypes

lack of pigmentation of the skin

Identifier: MP:0001189
Synonyms: albino
Parent terms: is a abnormal skin pigmentation

Genes whose perturbation gives this phenotype (11):
- Tyr (tyrosinase): Tyr<c-20J>/Tyr<c-20J>; Tyr<c-2J>/Tyr<c-2J> PMID:8921397; Tyr<c-Brd>/Tyr<c-Brd> PMID:10325425; 4 more
- Spag9 (sperm associated antigen 9): Spag9<m1Btlr>/Spag9<m1Btlr>
- Pax3 (paired box 3): Pax3<Sp>/Pax3<Sp>
- Del(7)Tyr<c-3H>: Del(7)Tyr<c-3H>/Del(7)Tyr<c-3H> PMID:4296364
- Sox10 (SRY (sex determining region Y)-box 10): Sox10<gt>/Sox10<gt> PMID:3855546
- Kit (Kit proto-oncogene receptor tyrosine kinase): Kit<W-Btlr>/Kit<W-Btlr>; Kit<W-31H>/Kit<+>; Kit<W-32H>/Kit<+>; 1 more
- Mitf (melanogenesis associated transcription factor): Mitf<Mi>/Mitf<mi-sp>
- m2.10.5Djba: m2.10.5Djba/m2.10.5Djba<+> PMID:14499351
- ge (greige): ge/ge
- Ptpn6 (protein tyrosine phosphatase, non-receptor type 6): Ptpn6<me-v>/Ptpn6<me-v> PMID:7840851
- Kitl (kit ligand): Kitl<Sl>/Kitl<Sl>
